Gene list: phosphatidylinositol biosynthetic process (GO:0006661)
Species: Drosophila melanogaster
Database: FlyEnrichr library GO Biological Process 2018
Set type: genes annotated to a Gene Ontology biological process

Genes (37):
PIG-Wb, PIG-O, PIG-Q, Dpm3, PIG-Wa, Pi3K92E, CG15743, PGAP5, rdgA, Dpm2, PIG-Z, PIG-A, Pi3K68D, PGAP3, Pi3K59F, PIG-V, PIG-L, CG15880, Mppe, Dpm1, PIG-S, CG6790, CG7990, CG13978, CG4907,
PIG-P, PIG-C, CG5342, PIG-U, CG5608, PIG-B, Pis, PIG-N, PGAP2, PIG-H, PIG-G, GAA1
